GO term: galactoside 2-alpha-L-fucosyltransferase activity
Species: Homo sapiens
Database: Gene Ontology annotations
Description: Catalysis of the reaction: GDP-L-fucose + beta-D-galactosyl-R = GDP + alpha-L-fucosyl-(1,2)-beta-D-galactosyl-R.
Identifier: GO:0008107
Synonyms: alpha(1,2)-L-fucosyltransferase activity
Parent terms: is a alpha-(1,2)-fucosyltransferase activity
Aspect: molecular function
Evidence codes: EXP inferred from experiment; IBA biological aspect of ancestor; IEA electronic annotation; TAS traceable author statement

Genes annotated directly (2):
- FUT1 (fucosyltransferase 1 (H blood group)): enables, TAS PMID:11698403; IEA; IBA
- FUT2 (fucosyltransferase 2 (H blood group)): enables, TAS PMID:11698403; EXP PMID:7876235; TAS; IEA; 1 more
